# TBA (M218)

Organism: Homo sapiens
Source: Blood transcription modules (Li and others, 2014)

Genes (15):
- POT1 (protection of telomeres 1)
- ALG6 (ALG6 alpha-1,3-glucosyltransferase)
- ACADM (acyl-CoA dehydrogenase medium chain)
- SLC35B3 (solute carrier family 35 member B3)
- GTF2H1 (general transcription factor IIH subunit 1)
- HIKESHI (heat shock protein nuclear import factor hikeshi)
- ATG4C /// CTR9
- KAT14 (lysine acetyltransferase 14)
- RPE (ribulose-5-phosphate-3-epimerase)
- SLC35A5 (solute carrier family 35 member A5)
- HPS5 (HPS5 biogenesis of lysosomal organelles complex 2 subunit 2)
- ELP3 (elongator acetyltransferase complex subunit 3)
- TIMMDC1 (translocase of inner mitochondrial membrane domain containing 1)
- PMS1 (PMS1 homolog 1, mismatch repair system component)
- PREPL (prolyl endopeptidase like)
